# CLOPERASTINE

Organism: Homo sapiens
Source: Probes & Drugs

Targets (15):
- ADRA1A (adrenoceptor alpha 1A): cellular pActivity 5.9
- ADRA2A (adrenoceptor alpha 2A): biochemical pActivity 5.57
- CHRM1 (cholinergic receptor muscarinic 1): cellular pActivity 6.26
- CHRM2 (cholinergic receptor muscarinic 2): biochemical pActivity 6.48
- CYP3A4 (cytochrome P450 family 3 subfamily A member 4): biochemical pActivity 4.8
- DRD1 (dopamine receptor D1): biochemical pActivity 5.22
- DRD3 (dopamine receptor D3): biochemical pActivity 5.98
- HTR1A (5-hydroxytryptamine receptor 1A): biochemical pActivity 4.7
- KCNH2 (potassium voltage-gated channel subfamily H member 2): biochemical pActivity 6.7
- OPRM1 (opioid receptor mu 1): biochemical pActivity 4.87
- SLC22A1 (solute carrier family 22 member 1): cellular pActivity 4.83
- SLC6A2 (solute carrier family 6 member 2): biochemical pActivity 5.2
- SLC6A3 (solute carrier family 6 member 3): biochemical pActivity 5.96
- SLC6A4 (solute carrier family 6 member 4): biochemical pActivity 4.81
- TBXA2R (thromboxane A2 receptor): cellular pActivity 4.77
